Organism: Sus scrofa
Source: Gene Ontology annotations
Aspect: biological process
Evidence codes: IEA electronic annotation

Genes annotated directly (1):
- ANKH (ANKH inorganic pyrophosphate transport regulator): involved in, IEA

GO term: inhibition of non-skeletal tissue mineralization
A homeostatic process involved in the maintenance of non-mineral tissue, by preventing mineralization of non-skeletal tissue.
Identifier: GO:0140928
Parent terms: is a tissue homeostasis
